Set: Oligospermia
Species: Homo sapiens
Database: Enrichr library Enrichr Users Contributed Lists 2020
Set type: gene lists contributed by users
Resource: https://maayanlab.cloud/Enrichr

Genes (112):
SOX5 FAS IFNA14 GNRHR MTR DAZ4 PMS2 PGR PRM1 MLH3 RABL2B IFNA4 DNMT1 KATNB1 GSTT1 HSFY1 DAZ1 GSTP1 IFNA2 SNURF IFNA5 IFNA13 PRMT6 CTCF STRCP1
USP26 MEG3 TNF PRM2 WDR20 MIR19B1 SIRPB1 DDX4 ESR1 DAZ2 IFNA7 EGR4 UBE2B MAGEB4 SRD5A2 NR0B1 USP9Y DDX3Y GTF2A1L LDHC FSHR MTHFR GSTM5 EGF SIRPG
DAZL XPC MEST DDX25 SNRPN IL2 IFNA10 TSPYL1 STRA8 HSFY2 IGF2 DDR1 BRWD1 TSPYL6 CLU HPGDS RABL2A IFNA21 DICER1 PIWIL4 MAGEB1 MAGEB2 KITLG CLDN11 GSTM1
IFNA8 CFTR FASLG CATSPER2 BSCL2 BRD2 CNBP SIRPA CATSPER1 NLRP14 ESX1 INSL3 POC1A CYP2R1 IFNA16 DMWD IFNA1 BOLL AR XIST TDRD6 CGA IFNA17 NR5A1 IZUMO1
IFNA6 SLC10A6 CREM DAZ3 SLC16A7 MLH1 HAUS7 MSH5 CSNK2A2 TPCN1 FSHB STRC
